Relations of Homo sapiens MMP9 in curated interaction databases, through Pathway Commons

MMP9 interacts with AREG (HPRD) [PMID 10389762]; BIRC3 (BioGRID) [PMID 30948266]; BTC (HPRD) [PMID 10706134]; CD44 (HPRD) [PMID 10652271]; CLU (BioGRID) [PMID 26716898]; COL12A1 (IntAct/BioGRID) [PMID 28514442, 33961781]; COL14A1 (IntAct/BioGRID) [PMID 28514442, 33961781]; COL18A1 (IntAct/BioGRID) [PMID 28514442, 33961781]; COL1A1 (HPRD) [PMID 9878537]; COL1A2 (HPRD) [PMID 9878537]; COL2A1 (IntAct/BioGRID) [PMID 28514442, 33961781]; COL4A1 (IntAct/BioGRID/HPRD) [PMID 9878537, 28514442, 33961781]; COL4A2 (IntAct/BioGRID/HPRD) [PMID 9878537, 28514442, 33961781]; COL4A3 (HPRD) [PMID 9878537]; COL4A4 (HPRD) [PMID 9878537]; COL4A5 (HPRD) [PMID 9878537]; COL4A6 (HPRD) [PMID 9878537]; COL5A1 (IntAct/BioGRID) [PMID 28514442, 33961781]; COL6A1 (IntAct/BioGRID) [PMID 28514442, 33961781]; COL6A2 (IntAct/BioGRID) [PMID 28514442, 33961781]; COLEC12 (BioGRID) [PMID 33961781]; CTSB (BioGRID) [PMID 26208400]; CXCL1 (HPRD) [PMID 11023497]; CXCL5 (BioGRID/HPRD) [PMID 12950257]; CXCL6 (BioGRID) [PMID 12950257].
MMP9 interacts with CXCL8 (HPRD) [PMID 11023497]; CYP3A43 (BioGRID) [PMID 33961781]; EGFL8 (BioGRID) [PMID 33961781]; ELN (IntAct) [PMID 20345904]; EPHB2 (HPRD) [PMID 18713744]; FBXW8 (BioGRID) [PMID 31343991]; FN1 (IntAct/BioGRID/HPRD) [PMID 11134254, 28514442, 33961781]; GBE1 (BioGRID) [PMID 33961781]; GNG8 (BioGRID) [PMID 33961781]; HAPLN1 (HPRD) [PMID 7694569]; ITGA5 (IntAct/BioGRID) [PMID 12724312]; ITGB1 (IntAct) [PMID 12724312]; KISS1 (HPRD) [PMID 12879005]; KLK10 (BioGRID) [PMID 33961781]; LCN2 (IntAct/DIP/HPRD) [PMID 10339412, 18077379]; LRP1 (HPRD) [PMID 11279011]; MEP1A (IntAct) [PMID 23123160]; MEP1B (IntAct) [PMID 23123160]; MMP10 (HPRD) [PMID 9578462]; MMP26 (HPRD) [PMID 12586837]; MMP7 (HPRD) [PMID 7896811]; PLG (HPRD) [PMID 9360944]; PRSS2 (HPRD) [PMID 9578462]; PZP (HPRD) [PMID 9344465]; RECK (HPRD) [PMID 9789069].
MMP9 interacts with RHBDD1 (BioGRID) [PMID 33961781]; SCARA3 (IntAct/BioGRID) [PMID 28514442, 33961781]; SCUBE3 (IntAct) [PMID 21441952]; SKP2 (BioGRID) [PMID 34237211]; SRGN (IntAct) [PMID 23601700]; TFPI (HPRD) [PMID 10859319]; TGFB1 (IntAct/BioGRID) [PMID 10652271, 25241761]; TGFBI (BioGRID) [PMID 23019342]; THBS1 (BioGRID/HPRD) [PMID 10900205]; THBS2 (BioGRID/HPRD) [PMID 10900205]; TIMP1 (IntAct/BioGRID/HPRD) [PMID 11279011, 24330623, 28514442, 33961781]; TIMP3 (HPRD) [PMID 11827795]; USP48 (BioGRID) [PMID 36607699]; VCAN (IntAct) [PMID 23601700].
MMP9 is in a complex with LRP1 (CORUM) [PMID 11279011]; TIMP1 (CORUM) [PMID 11279011].